High Grade Intraepithelial Neoplasia
Homo sapiens, Harmonizome dataset DisGeNET Gene-Disease Associations

Link: https://www.disgenet.org/browser/0/1/0/C1334015
Set type: disease
Association: gene-disease associations curated from genetic association studies
Measurement: genetic association by data aggregation from genome-wide association and other genetic association studies

Genes (34):
- IVL (involucrin)
- ABRAXAS2 (abraxas 2, BRISC complex subunit)
- TERT (telomerase reverse transcriptase)
- EZH2 (enhancer of zeste 2 polycomb repressive complex 2 subunit)
- EPHA1 (EPH receptor A1)
- GSTM1 (glutathione S-transferase mu 1)
- CTSZ (cathepsin Z)
- GSTT1 (glutathione S-transferase theta 1)
- FHIT (fragile histidine triad diadenosine triphosphatase)
- VTCN1 (V-set domain containing T cell activation inhibitor 1)
- CDKN2A (cyclin dependent kinase inhibitor 2A)
- SLC2A1 (solute carrier family 2 member 1)
- CD274 (CD274 molecule)
- CTNNB1 (catenin beta 1)
- BRAF (B-Raf proto-oncogene, serine/threonine kinase)
- GRB7 (growth factor receptor bound protein 7)
- NCOA3 (nuclear receptor coactivator 3)
- ERBB2 (erb-b2 receptor tyrosine kinase 2)
- ADH1B (alcohol dehydrogenase 1B (class I), beta polypeptide)
- SLC2A5 (solute carrier family 2 member 5)
- ALDH2 (aldehyde dehydrogenase 2 family member)
- KRAS (KRas proto-oncogene, GTPase)
- MYC (MYC proto-oncogene, bHLH transcription factor)
- CSTA (cystatin A)
- G0S2 (G0/G1 switch 2)
- HRAS (HRas proto-oncogene, GTPase)
- SLC39A6 (solute carrier family 39 member 6)
- TRIM28 (tripartite motif containing 28)
- TP53BP2 (tumor protein p53 binding protein 2)
- DPEP1 (dipeptidase 1)
- TP53 (tumor protein p53)
- PDCD1 (programmed cell death 1)
- RBBP8 (RB binding protein 8, endonuclease)
- CD68 (CD68 molecule)
